Set: RQC complex
Species: Homo sapiens
Database: Enrichr library Jensen COMPARTMENTS
Set type: proteins located in a subcellular compartment
Resource: http://compartments.jensenlab.org/

Genes (31):
- ABCE1 (ATP binding cassette subfamily E member 1)
- EXOSC4 (exosome component 4)
- RPL3 (ribosomal protein L3)
- DNAJB1 (DnaJ heat shock protein family (Hsp40) member B1)
- NEIL1 (nei like DNA glycosylase 1)
- RTN4 (reticulon 4)
- RRP8 (ribosomal RNA processing 8)
- RPS19 (ribosomal protein S19)
- RECQL (RecQ like helicase)
- FEN1 (flap structure-specific endonuclease 1)
- CCL7 (C-C motif chemokine ligand 7)
- SLC17A5 (solute carrier family 17 member 5)
- HDAC3 (histone deacetylase 3)
- CNOT4 (CCR4-NOT transcription complex subunit 4)
- RACK1 (receptor for activated C kinase 1)
- LTN1 (listerin E3 ubiquitin protein ligase 1)
- BLM (BLM RecQ like helicase)
- VCP (valosin containing protein)
- CLDN2 (claudin 2)
- EXOSC8 (exosome component 8)
- WRN (WRN RecQ like helicase)
- SEC61A1 (SEC61 translocon subunit alpha 1)
- RSL1D1 (ribosomal L1 domain containing 1)
- RPS11 (ribosomal protein S11)
- YBEY (ybeY metalloendoribonuclease)
- TRIM21 (tripartite motif containing 21)
- PARP2 (poly(ADP-ribose) polymerase 2)
- MTOR (mechanistic target of rapamycin kinase)
- RPS18 (ribosomal protein S18)
- NEMF (nuclear export mediator factor)
- RECQL5 (RecQ like helicase 5)
